prenylcysteine oxidase activity (GO:0001735)
Homo sapiens, miEAA, GO Annotations indirect mature

microRNAs (41):
hsa-miR-1207-3p, hsa-miR-1281, hsa-miR-1304-5p, hsa-miR-140-3p, hsa-miR-155-5p, hsa-miR-181c-3p, hsa-miR-1827, hsa-miR-193b-3p, hsa-miR-24-3p, hsa-miR-26b-5p, hsa-miR-28-5p, hsa-miR-3116, hsa-miR-3139, hsa-miR-335-5p, hsa-miR-3649, hsa-miR-3672, hsa-miR-4284, hsa-miR-4485-5p, hsa-miR-4524a-3p, hsa-miR-4662a-3p, hsa-miR-4684-5p, hsa-miR-4740-3p, hsa-miR-4775, hsa-miR-4783-3p, hsa-miR-5002-3p,
hsa-miR-580-3p, hsa-miR-590-3p, hsa-miR-646, hsa-miR-661, hsa-miR-6758-5p, hsa-miR-676-5p, hsa-miR-6765-5p, hsa-miR-6778-3p, hsa-miR-6856-5p, hsa-miR-6864-3p, hsa-miR-6872-3p, hsa-miR-6890-3p, hsa-miR-708-5p, hsa-miR-7153-3p, hsa-miR-8055, hsa-miR-8057
